Organism: Danio rerio
Source: ZFIN single-gene phenotypes, by affected structure or process
Aspect: zebrafish anatomy

Genes whose perturbation gives this phenotype (4):
- unm_tft72: (hypoplastic) unm_tft72<tft72/tft72> (AB) ZDB-PUB-110119-23
- nkx3-2 (NK3 homeobox 2): (absent) nkx3-2<el802/el802> ZDB-PUB-200613-5; (absent) nkx3-2<ua5011/ua5011> (AB) ZDB-PUB-200613-5
- bka: (aplastic) bka<tft38/tft38> (AB) ZDB-PUB-110119-23
- crocc2 (ciliary rootlet coiled-coil, rootletin family member 2): (morphology) crocc2<sa20707/sa20707> ZDB-PUB-210316-19

Phenotype: kinethmoid bone
Small median unpaired dermal sesamoid bone in the premaxillary-ethmoid ligament between the mesethmoid and the premaxilla that enhances the protractability of the upper jaw. It forms in the premaxillary-ethmoid ligament. The kinethmoid arose de novo in the ancestor of Cypriniformes, the only group within Ostariophysi, in which it is found (Fink and Fink, 1981).
Identifier: ZFA:0001406
Parent terms: is a dermal bone; part of olfactory region; part of dermatocranium; part of chondrocranium
